# chr1 29525151 29525286

Organism: Arabidopsis thaliana
Source: miEAA, miRBase Cluster precursor

microRNAs (2):
ath-MIR833a, ath-MIR833b
